Gene list: PMC10081451-Table3.xlsx-up-regulated DEGs-gene Name
Species: Homo sapiens
Database: Enrichr library Rummagene signatures
Study: PMC10081451
Set type: gene sets mined from supplementary tables of open-access papers
Resource: https://rummagene.com/

Labelled up (16):
BRDT, CTCFL, DCAF4, DCAF4L1, DCAF4L2, FEZF2, FTH1P19, FTHL17, GABRA5, KIF1A, MORC1, MPPED1, NOBOX, NTS, PHOX2A, SOX14
